Organism: Bos taurus
Source: Gene Ontology annotations
Aspect: cellular component
Evidence codes: IEA electronic annotation

Genes annotated directly (1):
- MTARC1 (mitochondrial amidoxime reducing component 1): part of, IEA

GO term: nitric-oxide synthase complex
A protein complex which is capable of nitric-oxide synthase activity.
Identifier: GO:1903958
Parent terms: is a oxidoreductase complex
